cytoplasmic translational initiation
Drosophila melanogaster, Gene Ontology annotations

The process preceding formation of the peptide bond between the first two amino acids of a protein in the cytoplasm. This includes the formation of a complex of the ribosome, mRNA or circRNA, and an initiation complex that contains the first aminoacyl-tRNA.

Identifier: GO:0002183
Parent terms: is a translational initiation; part of cytoplasmic translation
Child terms with annotated genes: formation of translation preinitiation complex (5); formation of cytoplasmic translation initiation complex (18); translation reinitiation (5); cap-independent translational initiation (1); cap-dependent translational initiation (2)
Aspect: biological process
Evidence codes: IBA biological aspect of ancestor; IDA direct assay; IEA electronic annotation; ISS sequence or structural similarity

Genes annotated directly (8):
- eIF2Bdelta (eukaryotic translation initiation factor 2B subunit delta): involved in, IBA
- eIF2beta (eukaryotic translation initiation factor 2 subunit beta): involved in, ISS PMID:31836389
- eIF2Bgamma (eukaryotic translation initiation factor 2B subunit gamma): involved in, IBA
- eIF2gamma (eukaryotic translation initiation factor 2 subunit gamma): involved in, ISS PMID:31836389
- eIF3i (eukaryotic translation initiation factor 3 subunit i): involved in, IBA; IEA
- eIF3m (eukaryotic translation initiation factor 3 subunit m): involved in, IBA; IEA
- eIF4A (eukaryotic translation initiation factor 4A): involved in, IDA PMID:25280104; IBA
- eIF4E1 (eukaryotic translation initiation factor 4E1): involved in, IDA PMID:25280104

Genes annotated directly: involved in, IEA (14):
eIF3a, eIF3f2, eIF3c, eIF3j, eIF3h, eIF3e, eIF3f1, eIF3b, eIF3d2, eIF3g2, eIF3k, eIF3d1, eIF3g1, eIF3l

Further genes annotated to more specific terms (10):
eIF5B, nocte, DENR, CNBP, eIF2D, mIF2, Rack1, eIF1, eIF5, MCTS1
